Gene list: BIOCARTA_CIRCADIAN_PATHWAY
Species: Mus musculus
Database: MSigDB 2026.2.Mm, BioCarta pathways
Description: Circadian Rhythms

Members (6):
- Bmal1 (basic helix-loop-helix ARNT like 1)
- Clock (clock circadian regulator)
- Cry1 (cryptochrome circadian regulator 1)
- Cry2 (cryptochrome circadian regulator 2)
- Csnk1e (casein kinase 1, epsilon)
- Per1 (period circadian clock 1)
